# PMC7830093 F1

Organism: Homo sapiens
Source: Enrichr library PFOCR Pathways 2023
Set type: genes read from a pathway figure of a published paper
Resource: https://pfocr.wikipathways.org/

Genes (9):
MYC, MDM2, SIRT1, SOX2, TRIM24, NANOG, AURKA, LIN28A, MDM4

Study: PMC7830093
